Term: motor neuron disease
Species: Homo sapiens
Database: DISEASES (Jensen lab), knowledge channel; confidence from 1 to 5
Description: A neurodegenerative disease that is located in the motor neurons.
Identifier: DOID:231
Synonyms: familial motor neuron disease; Lower Motor Neuron Disease; motor neuron diseases; Motor System Disease; Motor System Diseases; secondary motor neuron disease
Parent terms: is a neurodegenerative disease; is a neuromuscular disease
Child terms with annotated genes: spinal muscular atrophy (15); progressive bulbar palsy (2); MOTOR NEURON ATROPHY (43)

Genes annotated directly (1):
- SOD1 (superoxide dismutase 1): confidence 4, AmyCo; UniProtKB-KW | confidence 5, MedlinePlus

Genes annotated directly: confidence 5, MedlinePlus | confidence 4, UniProtKB-KW (27):
- ALS2 (alsin Rho guanine nucleotide exchange factor ALS2)
- ANG (angiogenin)
- ATXN2 (ataxin 2)
- C9orf72 (C9orf72-SMCR8 complex subunit)
- CHCHD10 (coiled-coil-helix-coiled-coil-helix domain containing 10)
- CHMP2B (charged multivesicular body protein 2B)
- DCTN1 (dynactin subunit 1)
- ERBB4 (erb-b2 receptor tyrosine kinase 4)
- FIG4 (FIG4 phosphoinositide 5-phosphatase)
- FUS (FUS DNA/RNA binding protein)
- HNRNPA1 (heterogeneous nuclear ribonucleoprotein A1)
- MATR3 (matrin 3)
- NEFH (neurofilament heavy chain)
- OPTN (optineurin)
- PFN1 (profilin 1)
- PRPH (peripherin)
- SETX (senataxin)
- SIGMAR1 (sigma receptor chaperone 1)
- SPG11 (SPG11 vesicle trafficking associated, spatacsin)
- SQSTM1 (sequestosome 1)
- TARDBP (TAR DNA binding protein)
- TBK1 (TANK binding kinase 1)
- TRPM7 (transient receptor potential cation channel subfamily M member 7)
- TUBA4A (tubulin alpha 4a)
- UBQLN2 (ubiquilin 2)
- VAPB (VAMP associated protein B and C)
- VCP (valosin containing protein)

Genes annotated directly: confidence 4, UniProtKB-KW (14):
DAO, CYLD, NEK1, FGGY, CCNF, ELP3, MATR3-2, ANXA11, UBQLN4, LRP12, TMEM106B, SPTLC1, TIA1, KIF5A

Genes annotated directly: confidence 5, MedlinePlus (17):
- AR (androgen receptor)
- ASAH1 (N-acylsphingosine amidohydrolase 1)
- BICD2 (BICD cargo adaptor 2)
- BSCL2 (BSCL2 lipid droplet biogenesis associated, seipin)
- DYNC1H1 (dynein cytoplasmic 1 heavy chain 1)
- FBXO38 (F-box protein 38)
- GARS1 (glycyl-tRNA synthetase 1)
- HSPB1 (heat shock protein family B (small) member 1)
- HSPB3 (heat shock protein family B (small) member 3)
- HSPB8 (heat shock protein family B (small) member 8)
- IGHMBP2 (immunoglobulin mu DNA binding protein 2)
- REEP1 (receptor accessory protein 1)
- SLC52A2 (solute carrier family 52 member 2)
- SLC52A3 (solute carrier family 52 member 3)
- SMN1 (survival of motor neuron 1, telomeric)
- SMN2 (survival of motor neuron 2, centromeric)
- UBA1 (ubiquitin like modifier activating enzyme 1)
